combined oxidative phosphorylation deficiency 29
Xenopus tropicalis, Alliance of Genome Resources disease annotations

A combined oxidative phosphorylation deficiency that has material basis in homozygous or compound heterozygous mutation in the TXN2 gene on chromosome 22q12.3.

Identifier: DOID:0111501
Synonyms: COXPD29; TXN2-RELATED CONDITION
Parent terms: is a autosomal recessive disease; is a combined oxidative phosphorylation deficiency
Evidence codes: IEA electronic annotation

Associated genes (1):
- txn2 (thioredoxin 2): implicated via orthology, IEA based on TXN2 (Hsa)
